Epididymosome
Homo sapiens, Enrichr library Jensen COMPARTMENTS

Set type: proteins located in a subcellular compartment
Resource: http://compartments.jensenlab.org/

Genes (31):
ABCG2, ADAM7, AKR1B1, ALDH6A1, ATP2B4, BLVRA, BSPH1, CD52, CD9, DCXR, DLL1, DLL4, DPP4, ELSPBP1, GLIPR1L1, GPX4, GPX5, HES5, HSA-MIR-888-5P, JAG1, MIF, NMUR2, POTEF, PPFIA1, PPFIA3,
PRNP, SORD, SPAM1, SULT1E1, TXN, ZPBP
